# Nut Hypersensitivity

Organism: Homo sapiens
Source: DisGeNET, all sources
Class: Disease or Syndrome

Score below 0.1, mostly text-mined (6):
HLA-DRB1, CCR1, HLA-A, STAT6, RBM45, NUTM1

UMLS: C0577620
